leukoencephalopathy with vanishing white matter 4
Xenopus laevis, Alliance of Genome Resources disease annotations

A leukoencephalopathy with vanishing white matter that has material basis in compound heterozygous mutation in the EIF2B4 gene on chromosome 2p23.

Identifier: DOID:0070371
Synonyms: EIF2B4-RELATED CONDITION; leukoencephalopathy with vanishing white matter 4, with or without ovarian failure; VWM4
Parent terms: is a leukoencephalopathy with vanishing white matter
Evidence codes: IEA electronic annotation

Associated genes (1):
- eif2b4.L (eukaryotic translation initiation factor 2B subunit delta L homeolog): implicated via orthology, IEA based on EIF2B4 (Hsa)
